DGIdb Drug Targets 2026
Organism: Homo sapiens
Source: Harmonizome
Sets of proteins targeted by drugs by data aggregation

CASP3 (Z-DQMD-FMK)
BDKRB1 (LYS-KALLIDIN)
ADCYAP1R1, VIPR2, VIPR1 (BAY 55-9837)
EIF2AK3 (GSK2656157)
ADORA1 (2'-ME-CCPA)
BCHE, ACHE, BDNF (DONEPEZIL HYDROCHLORIDE)
ADORA2A (UK-432097)
SMARCB1, PLK4 (CFI-400945)
ACHE (HEXAFLUORENIUM BROMIDE)
APP (PRADEMAGENE ZAMIKERACEL)
ADRB1, ADRB2 (BI-167107)
NPSR1, BAZ2B, MAPT, GMNN (DIHYDROERGOCRISTINE MESYLATE)
CD59, C1S, CD40, CXCL8 (MANNOSE-BINDING LECTIN)
CHRM2, CHRM3, APEX1, CHRM1, NFE2L2 (PROPANTHELINE BROMIDE)
SRC (HERBIMYCIN A)
AURKB (BI-811283)
BDKRB1 (NVP-SAA164)
ACHE, HSD17B10, CYP2C19, CYP1A2, CYP3A4 (SKIMMIANINE)
HMGCR, AR (CERIVASTATIN SODIUM)
ADORA2A (GW-328267)
ADRB1 (NDD-713)
BRD4, PLK1 (XY-06-007)
HTR1F, HTR1E (BRL-54443)
AR (OXYPHENISATIN ACETATE)
RPS2 (RECOMBINANT FIBROBLAST GROWTH FACTOR 3)
C1QA (THERAPEUTIC IMMUNE GLOBULIN)
EGFR (ICOTINIB HYDROCHLORIDE)
CYP2E1 (METACETAMOL)
PRKDC, ATM, PIK3CD, PIK3CA (XRD-0394)
ACACA, ACACB (PF-05175157)
